Cell type: Pre-B cell, Lymph node
Species: Mus musculus
Database: CellMarker 2.0
Papers: LncRNA00492 is required for marginal zone B-cell development. Immunology 2021 (PMID 34435359)
Tissue: Lymph node
Condition: normal

Marker genes (2):
- Ptprc (protein tyrosine phosphatase receptor type C): reported as B220; experiment (PMID 34435359)
- Il2ra (interleukin 2 receptor, alpha chain): reported as CD25; experiment (PMID 34435359)
